Organism: Mus musculus
Source: Gene Ontology annotations
Aspect: molecular function
Evidence codes: IBA biological aspect of ancestor; IDA direct assay; IEA electronic annotation; IMP mutant phenotype; ISO sequence orthology; ISS sequence or structural similarity

Genes annotated directly (5):
- Dgki (diacylglycerol kinase, iota): enables, IDA PMID:15894621; IMP PMID:15894621
- Slit2 (slit guidance ligand 2): enables, IEA; ISO
- Rtkn (rhotekin): enables, IDA PMID:8662891; IBA; IEA; ISO
- Cpeb2 (cytoplasmic polyadenylation element binding protein 2): enables, ISS; ISO
- Pde6d (phosphodiesterase 6D, cGMP-specific, rod, delta): enables, IDA PMID:15979089

GO term: GTPase inhibitor activity
Stops, prevents or reduces the activity of any enzyme that catalyzes the hydrolysis of GTP to GDP and orthophosphate.
Identifier: GO:0005095
Parent terms: is a enzyme inhibitor activity; is a GTPase regulator activity
